delta7-sterol 5(6)-desaturase activity
Xenopus tropicalis, Gene Ontology annotations

Catalysis of the reaction: a Delta(7)-sterol + 2 Fe(II)-[cytochrome b5] + O2 + 2 H+ = a Delta(5),Delta(7)-sterol + 2 Fe(III)-[cytochrome b5] + 2 H2O.

Identifier: GO:0050046
Synonyms: lathosterol oxidase activity
Parent terms: is a sterol desaturase activity
Aspect: molecular function
Evidence codes: IBA biological aspect of ancestor

Genes annotated directly (1):
- sc5d (sterol-C5-desaturase): enables, IBA
